Echinus esculentus: curated Gene Ontology annotations
Source: UniProt-GOA
Evidence codes: IDA direct assay; IPI physical interaction

defense response to Gram-negative bacterium (biological process, GO:0050829)
- A0A144LUY5 (Centrocin 1): involved in, IDA PMID:27007817
- A0A144LVM3 (Strongylocin 2): involved in, IDA PMID:27007817
- A0A144LVL3 (Centrocin 2): involved in, IDA PMID:27007817

defense response to Gram-positive bacterium (biological process, GO:0050830)
- A0A144LUY5: involved in, IDA PMID:27007817
- A0A144LVM3: involved in, IDA PMID:27007817
- A0A144LVL3: involved in, IDA PMID:27007817

defense response to fungus (biological process, GO:0050832)
- A0A144LUY5: involved in, IDA PMID:27007817
- A0A144LVL3: involved in, IDA PMID:27007817

hemolysis in another organism (biological process, GO:0044179)
- A0A144LVL3: involved in, IDA PMID:27007817

protein binding (molecular function, GO:0005515)
- A0A144LUY5: enables, IPI with UniProtKB:A0A144LUY5-PRO_0000438839 PMID:27007817

protein heterodimerization activity (molecular function, GO:0046982)
- A0A144LUY5: enables, IPI with UniProtKB:A0A144LUY5-PRO_0000438841 PMID:27007817
- A0A144LVL3: enables, IPI with UniProtKB:A0A144LVL3-PRO_0000438843 PMID:27007817; enables, IPI with UniProtKB:A0A144LVL3-PRO_0000438845 PMID:27007817
